Disease: hemochromatosis
Species: Mus musculus
Database: Alliance of Genome Resources disease annotations
Description: A metal metabolism disorder characterized by the accumulation of iron in various organs of the body.
Identifier: DOID:2352
Synonyms: bronzed cirrhosis; bronze diabetes; Familial Hemochromatoses; Familial Hemochromatosis; Genetic Hemochromatoses; Genetic Hemochromatosis
Parent terms: is a metal metabolism disorder; is a Iron Overload
Child terms with annotated genes: hemochromatosis type 4 (1); hemochromatosis type 1 (2); hemochromatosis type 3 (1); hemochromatosis type 5 (1); hemochromatosis type 2 (3)
Evidence codes: IEA electronic annotation; TAS traceable author statement

Associated genes (10):
- Alad (aminolevulinate, delta-, dehydratase): implicated via orthology, IEA based on Alad (Rno)
- Alas2 (aminolevulinic acid synthase 2, erythroid): implicated via orthology, IEA based on ALAS2 (Hsa)
- B2m (beta-2 microglobulin): implicated, TAS (B2m<tm1Jae>) PMID:8013958
- Hamp (hepcidin antimicrobial peptide): implicated via orthology, IEA based on HAMP (Hsa)
- Hamp2 (hepcidin antimicrobial peptide 2): implicated via orthology, IEA based on HAMP (Hsa)
- Hfe (homeostatic iron regulator): implicated via orthology, IEA based on HFE (Hsa)
- Hjv (hemojuvelin BMP co-receptor): implicated via orthology, IEA based on HJV (Hsa)
- Hmox1 (heme oxygenase 1): implicated, TAS (Hmox1<tm1Poss>) PMID:9380735
- Tfr2 (transferrin receptor 2): implicated via orthology, IEA based on TFR2 (Hsa)
- Tnf (tumor necrosis factor): implicated via orthology, IEA based on TNF (Hsa)

Further genes annotated to more specific terms (3):
Bmp2, Fth1, Slc40a1
